# mir-345

Organism: Sus scrofa
Source: miEAA, miRBase Family precursor

microRNAs (2):
- ssc-mir-345-1
- ssc-mir-345-2
